Organism: Homo sapiens
Source: Alliance of Genome Resources disease annotations
Evidence codes: IAGP association of genotype and phenotype; IEA electronic annotation

Associated genes (1):
- OAT (ornithine aminotransferase): implicated via orthology, IEA based on CAR2 (Sce), Oat (Mmu) | implicated, IAGP PMID:3339136; IAGP

Disease: gyrate atrophy
Progressive, autosomal recessive, diffuse atrophy of the choroid, pigment epithelium, and sensory retina that begins in childhood.
Identifier: DOID:1415
Synonyms: GACR; gyrate atrophy of choroid and retina; Gyrate Atrophy of Choroid and Retina with Pyridoxine-Responsive Ornithinemia; gyrate atrophy of the choroid and/or retina; Gyrate Atrophy of the Choroid and Retina; gyrate atrophy of the retina
Parent terms: is a choroid disease; is a Hereditary Eye Diseases
